# negative regulation of protein modification process

Organism: Homo sapiens
Source: Harmonizome dataset GO Biological Process Annotations 2025
Set type: biological process
Association: gene-biological process associations from curated gene annotations
Measurement: association by literature curation

Any process that stops, prevents, or reduces the frequency, rate or extent of the covalent alteration of one or more amino acid residues within a protein. (Gene Ontology, GO_0031400)

Genes (45):
- ATG14 (autophagy related 14)
- BEX4 (brain expressed X-linked 4)
- C9orf72 (C9orf72-SMCR8 complex subunit)
- CACTIN (cactin, spliceosome C complex subunit)
- CADM4 (cell adhesion molecule 4)
- CDK5RAP3 (CDK5 regulatory subunit associated protein 3)
- CDYL (chromodomain Y like)
- CHORDC1 (cysteine and histidine rich domain containing 1)
- CIB1 (calcium and integrin binding 1)
- CORO1C (coronin 1C)
- CRTAP (cartilage associated protein)
- DBI (diazepam binding inhibitor, acyl-CoA binding protein)
- DNAJC10 (DnaJ heat shock protein family (Hsp40) member C10)
- FBLN1 (fibulin 1)
- FKBP8 (FKBP prolyl isomerase 8)
- FXYD1 (FXYD domain containing ion transport regulator 1)
- IBTK (inhibitor of Bruton tyrosine kinase)
- IFT54 (intraflagellar transport 54)
- IGFBP3 (insulin like growth factor binding protein 3)
- INPP5K (inositol polyphosphate-5-phosphatase K)
- INSM1 (INSM transcriptional repressor 1)
- KLHL31 (kelch like family member 31)
- LYN (LYN proto-oncogene, Src family tyrosine kinase)
- MAGEA2 (MAGE family member A2)
- MAPT (microtubule associated protein tau)
- MEN1 (menin 1)
- NIBAN1 (niban apoptosis regulator 1)
- P3H1 (prolyl 3-hydroxylase 1)
- PAQR3 (progestin and adipoQ receptor family member 3)
- PARK7 (Parkinsonism associated deglycase)
- PPIA (peptidylprolyl isomerase A)
- PPP1R15B (protein phosphatase 1 regulatory subunit 15B)
- PRKAA1 (protein kinase AMP-activated catalytic subunit alpha 1)
- PRKAA2 (protein kinase AMP-activated catalytic subunit alpha 2)
- PRKDC (protein kinase, DNA-activated, catalytic subunit)
- PRR5L (proline rich 5 like)
- PTPN13 (protein tyrosine phosphatase non-receptor type 13)
- SIRT1 (sirtuin 1)
- SLIT2 (slit guidance ligand 2)
- SMOX (spermine oxidase)
- TARDBP (TAR DNA binding protein)
- TERF2IP (TERF2 interacting protein)
- TPPP (tubulin polymerization promoting protein)
- ZBED3 (zinc finger BED-type containing 3)
- ZC3H12A (zinc finger CCCH-type containing 12A)

Link: http://amigo.geneontology.org/amigo/term/GO:0031400
